MEK5
Homo sapiens, Harmonizome dataset Kinase Library Serine Threonine Kinome Atlas

mitogen-activated protein kinase kinase 5. The protein encoded by this gene is a dual specificity protein kinase that belongs to the MAP kinase kinase family. This kinase specifically interacts with and activates MAPK7/ERK5. This kinase itself can be phosphorylated and activated by MAP3K3/MEKK3, as well as by atypical protein kinase C isoforms (aPKCs). The signal cascade mediated by this kinase is involved in growth factor stimulated cell proliferation and muscle cell differentiation. Three alternatively spliced transcript variants of this gene encoding distinct isoforms have been described. [provided by RefSeq, May 2011] (NCBI Entrez Gene Database, 5607)

Set type: kinase
Association: substrate-kinase associations from high-thorughput phosphoproteomics data
Measurement: protein phosphorylation by PSPA

Genes (100):
- IRS1 (insulin receptor substrate 1)
- RAB1A (RAB1A, member RAS oncogene family)
- RAB1B (RAB1B, member RAS oncogene family)
- IDH2 (isocitrate dehydrogenase (NADP(+)) 2)
- IDH1 (isocitrate dehydrogenase (NADP(+)) 1)
- EGFR (epidermal growth factor receptor)
- BAHD1 (bromo adjacent homology domain containing 1)
- GCLM (glutamate-cysteine ligase modifier subunit)
- AIP (AHR interacting HSP90 co-chaperone)
- PIGB (phosphatidylinositol glycan anchor biosynthesis class B)
- TAOK1 (TAO kinase 1)
- RAB10 (RAB10, member RAS oncogene family)
- NCF4 (neutrophil cytosolic factor 4)
- CASP9 (caspase 9)
- ALYREF (Aly/REF export factor)
- MYOM1 (myomesin 1)
- CCDC85C (coiled-coil domain containing 85C)
- RAF1 (Raf-1 proto-oncogene, serine/threonine kinase)
- TTN (titin)
- LRCH1 (leucine rich repeats and calponin homology domain containing 1)
- LRCH2 (leucine rich repeats and calponin homology domain containing 2)
- KCNJ1 (potassium inwardly rectifying channel subfamily J member 1)
- VDR (vitamin D receptor)
- UTP15 (UTP15 small subunit processome component)
- TAOK2 (TAO kinase 2)
- ERBB2 (erb-b2 receptor tyrosine kinase 2)
- RAI14 (retinoic acid induced 14)
- FRMD4B (FERM domain containing 4B)
- RAB35 (RAB35, member RAS oncogene family)
- ANO6 (anoctamin 6)
- CREBBP (CREB binding lysine acetyltransferase)
- KCNQ2 (potassium voltage-gated channel subfamily Q member 2)
- KCNQ3 (potassium voltage-gated channel subfamily Q member 3)
- TRPC1 (transient receptor potential cation channel subfamily C member 1)
- GPR37 (G protein-coupled receptor 37)
- NADK (NAD kinase)
- FRK (fyn related Src family tyrosine kinase)
- DDX17 (DEAD-box helicase 17)
- EXPH5 (exophilin 5)
- SHC1 (SHC adaptor protein 1)
- ERBB4 (erb-b2 receptor tyrosine kinase 4)
- PAK6 (p21 (RAC1) activated kinase 6)
- S1PR1 (sphingosine-1-phosphate receptor 1)
- PRKCD (protein kinase C delta)
- RPL15 (ribosomal protein L15)
- GPATCH8 (G-patch domain containing 8)
- SYK (spleen associated tyrosine kinase)
- SNRK (SNF related kinase)
- STK26 (serine/threonine kinase 26)
- GIPC1 (GIPC PDZ domain containing family member 1)
- LPAR1 (lysophosphatidic acid receptor 1)
- BAIAP2L1 (BAR/IMD domain containing adaptor protein 2 like 1)
- HNRNPF (heterogeneous nuclear ribonucleoprotein F)
- RPL4 (ribosomal protein L4)
- KLF4 (KLF transcription factor 4)
- KLF2 (KLF transcription factor 2)
- RACK1 (receptor for activated C kinase 1)
- DAPK3 (death associated protein kinase 3)
- HDAC4 (histone deacetylase 4)
- MAP3K11 (mitogen-activated protein kinase kinase kinase 11)
- SYNM (synemin)
- PGK1 (phosphoglycerate kinase 1)
- PGK2 (phosphoglycerate kinase 2)
- CBX3 (chromobox 3)
- ITCH (itchy E3 ubiquitin protein ligase)
- GSDME (gasdermin E)
- RASA1 (RAS p21 protein activator 1)
- SLK (STE20 like kinase)
- TPD52L2 (TPD52 like 2)
- CYTH2 (cytohesin 2)
- FGG (fibrinogen gamma chain)
- PCM1 (pericentriolar material 1)
- RASGRP3 (RAS guanyl releasing protein 3)
- RASGRP1 (RAS guanyl releasing protein 1)
- PNP (purine nucleoside phosphorylase)
- CDR2L (cerebellar degeneration related protein 2 like)
- DCLRE1C (DNA cross-link repair 1C)
- P4HB (prolyl 4-hydroxylase subunit beta)
- ARHGEF26 (Rho guanine nucleotide exchange factor 26)
- FTSJ1 (FtsJ RNA 2'-O-methyltransferase 1)
- RAPH1 (Ras association (RalGDS/AF-6) and pleckstrin homology domains 1)
- IL2RA (interleukin 2 receptor subunit alpha)
- TBC1D4 (TBC1 domain family member 4)
- LARP1 (La ribonucleoprotein 1, translational regulator)
- MAD1L1 (mitotic arrest deficient 1 like 1)
- PYM1 (PYM1 exon junction complex associated factor)
- PPIP5K1 (diphosphoinositol pentakisphosphate kinase 1)
- RBM15B (RNA binding motif protein 15B)
- MAP4K2 (mitogen-activated protein kinase kinase kinase kinase 2)
- ARHGAP21 (Rho GTPase activating protein 21)
- MYOD1 (myogenic differentiation 1)
- NHERF1 (NHERF family PDZ scaffold protein 1)
- KRT18 (keratin 18)
- CLK2 (CDC like kinase 2)
- RAB8B (RAB8B, member RAS oncogene family)
- RAB8A (RAB8A, member RAS oncogene family)
- BLVRA (biliverdin reductase A)
- BRAF (B-Raf proto-oncogene, serine/threonine kinase)
- SETD1A (SET domain containing 1A, histone lysine methyltransferase)
- SENP3 (SUMO specific peptidase 3)
